# CMP-N-acetylneuraminate transmembrane transport

Organism: Homo sapiens
Source: Gene Ontology annotations
Aspect: biological process
Evidence codes: IBA biological aspect of ancestor; IDA direct assay; IEA electronic annotation; ISS sequence or structural similarity; TAS traceable author statement

The directed movement of CMP-N-acetylneuraminate into, out of or within a cell, or between cells, by means of some agent such as a transporter or pore.

Genes annotated directly (1):
- SLC35A1 (solute carrier family 35 member A1): involved in, IDA PMID:15576474; TAS PMID:9644260; ISS; IBA; 1 more

Identifier: GO:0015782
Parent terms: is a pyrimidine nucleotide-sugar transmembrane transport
